Organism: Rattus norvegicus
Source: TISSUES (Jensen lab), knowledge channel; confidence from 1 to 5
Aspect: BrendaTissueOBO

Genes annotated directly (1):
- Nup88 (nucleoporin 88): confidence 4, UniProtKB-RC

Term: thyroid cancer cell
Cancer cell of the thyroid gland.
Identifier: BTO:0000196
